Gene set: H3K36me3 CD4+ CD25- IL17+ PMA-Ionomcyin stimulated Th17 Primary Cells
Species: Homo sapiens
Database: Enrichr library Epigenomics Roadmap HM ChIP-seq
Set type: genes marked by a histone modification in a cell type, from ChIP-seq
Resource: http://www.roadmapepigenomics.org/

Genes (60):
- ADCY7 (adenylate cyclase 7)
- AGER (advanced glycosylation end-product specific receptor)
- ARG1 (arginase 1)
- ASMT (acetylserotonin O-methyltransferase)
- BTF3 (basic transcription factor 3)
- CCDC66 (coiled-coil domain containing 66)
- CCL20 (C-C motif chemokine ligand 20)
- CLDN15 (claudin 15)
- CLDN20 (claudin 20)
- CLEC4A (C-type lectin domain family 4 member A)
- DDX56 (DEAD-box helicase 56)
- DIAPH1 (diaphanous related formin 1)
- DIP2B (DIP2 acetate--CoA ligase B (putative))
- DROSHA (drosha ribonuclease III)
- ETF1 (eukaryotic translation termination factor 1)
- FNDC9 (fibronectin type III domain containing 9)
- GDI2 (GDP dissociation inhibitor 2)
- GPR174 (G protein-coupled receptor 174)
- HAX1 (HCLS1 associated protein X-1)
- ITPRIP (inositol 1,4,5-trisphosphate receptor interacting protein)
- LARP4B (La ribonucleoprotein 4B)
- LRRN4CL (LRRN4 C-terminal like)
- MAB21L2 (mab-21 like 2)
- MIR101-1 (microRNA 101-1)
- MIR101-2 (microRNA 101-2)
- MIR103A2 (microRNA 103a-2)
- MIR133A1 (microRNA 133a-1)
- MIR140 (microRNA 140)
- MIR142 (microRNA 142)
- MIR26B (microRNA 26b)
- MIR30B (microRNA 30b)
- MIR324 (microRNA 324)
- MIR328 (microRNA 328)
- MIR590 (microRNA 590)
- MIRLET7A1 (microRNA let-7a-1)
- MIRLET7F1 (microRNA let-7f-1)
- MPHOSPH9 (M-phase phosphoprotein 9)
- MSMP (microseminoprotein, prostate associated)
- MUSTN1 (musculoskeletal, embryonic nuclear protein 1)
- PIK3C2B (phosphatidylinositol-4-phosphate 3-kinase catalytic subunit type 2 beta)
- PTPRA (protein tyrosine phosphatase receptor type A)
- RC3H1 (ring finger and CCCH-type domains 1)
- S100A5 (S100 calcium binding protein A5)
- SDCBP2 (syndecan binding protein 2)
- SERINC4 (serine incorporator 4)
- SLC13A3 (solute carrier family 13 member 3)
- SNORA62 (small nucleolar RNA, H/ACA box 62)
- SNORA64 (small nucleolar RNA, H/ACA box 64)
- SNORD32A (small nucleolar RNA, C/D box 32A)
- SNORD33 (small nucleolar RNA, C/D box 33)
- SNORD34 (small nucleolar RNA, C/D box 34)
- TAB2 (TGF-beta activated kinase 1 (MAP3K7) binding protein 2)
- TAF7 (TATA-box binding protein associated factor 7)
- TAS2R3 (taste 2 receptor member 3)
- TAS2R4 (taste 2 receptor member 4)
- TNRC6C (trinucleotide repeat containing adaptor 6C)
- UBE2G2 (ubiquitin conjugating enzyme E2 G2)
- USP21 (ubiquitin specific peptidase 21)
- ZNF609 (zinc finger protein 609)
- ZRANB1 (zinc finger RANBP2-type containing 1)
